cDC
Homo sapiens, xCell

Signature 1 from HPCA (14):
RAB7A, ALCAM, ITGAX, FCER1A, DBI, SSR1, CD1E, SLAMF8, TCTN3, CCDC88A, CD1C, CLEC10A, PITPNA, ANXA1

Signature 2 from HPCA (12):
- SLAMF8 (SLAM family member 8)
- ALCAM (activated leukocyte cell adhesion molecule)
- ACTR3 (actin related protein 3)
- FCER1A (Fc epsilon receptor Ia)
- CD1E (CD1e molecule)
- ITGAX (integrin subunit alpha X)
- RAB7A (RAB7A, member RAS oncogene family)
- DBI (diazepam binding inhibitor, acyl-CoA binding protein)
- CCDC88A (coiled-coil and HOOK domain protein 88A)
- CLEC10A (C-type lectin domain containing 10A)
- CD1C (CD1c molecule)
- SSR1 (signal sequence receptor subunit 1)

Signature 3 from HPCA (11):
CLEC4A, CD93, FGL2, CD86, FCER1A, CLEC10A, FLT3, S100A10, CD1C, CD163, WDFY3

Signature 1 from NOVERSHTERN (13):
CCL17, CCL24, CD1A, CD1B, CD1C, CD1E, CD209, CD80, DNASE1L3, FCER1A, GFRA2, KCNK13, RRP1B

Signature 2 from NOVERSHTERN (12):
- CCL17 (C-C motif chemokine ligand 17)
- CD80 (CD80 molecule)
- CD1C (CD1c molecule)
- CD1A (CD1a molecule)
- CD209 (CD209 molecule)
- KCNK13 (potassium two pore domain channel subfamily K member 13)
- CCL24 (C-C motif chemokine ligand 24)
- CD1B (CD1b molecule)
- CD1E (CD1e molecule)
- FCER1A (Fc epsilon receptor Ia)
- GFRA2 (GDNF family receptor alpha 2)
- DNASE1L3 (deoxyribonuclease 1L3)

Signature 3 from NOVERSHTERN (20):
- ALDH1A2 (aldehyde dehydrogenase 1 family member A2)
- ALOX15 (arachidonate 15-lipoxygenase)
- CCL13 (C-C motif chemokine ligand 13)
- CCL17 (C-C motif chemokine ligand 17)
- CCL23 (C-C motif chemokine ligand 23)
- CCL24 (C-C motif chemokine ligand 24)
- CD1A (CD1a molecule)
- CD1B (CD1b molecule)
- CD1C (CD1c molecule)
- CD1E (CD1e molecule)
- CD209 (CD209 molecule)
- CD80 (CD80 molecule)
- CD86 (CD86 molecule)
- CLEC10A (C-type lectin domain containing 10A)
- CRH (corticotropin releasing hormone)
- DNASE1L3 (deoxyribonuclease 1L3)
- FCER1A (Fc epsilon receptor Ia)
- GFRA2 (GDNF family receptor alpha 2)
- KCNK13 (potassium two pore domain channel subfamily K member 13)
- RRP1B (ribosomal RNA processing 1B)
